# abnormal temporal bone morphology

Organism: Mus musculus
Source: Mouse Genome Informatics, Mammalian Phenotype annotations of single-gene genotypes

any structural anomaly of the large, irregular bone located at the base and side of the skull; consists of three parts at birth: squamous, tympanic, and petrous

Genes whose perturbation gives this phenotype (18):
- Spry2 (sprouty RTK signaling antagonist 2): Spry2<tm1.1Mrt>/Spry2<tm1.1Mrt> PMID:34423857
- Tbx15 (T-box 15): Tbx15<tm1Akis>/Tbx15<tm1Akis> PMID:15652702
- Adcy9 (adenylate cyclase 9): Adcy9<tm1b(EUCOMM)Wtsi>/Adcy9<tm1b(EUCOMM)Wtsi>
- pr (porcine tail): pr/pr
- Ednra (endothelin receptor type A): Ednra<tm2.1Hku>/Ednra<tm2.1Hku> PMID:19017795
- Foxi3 (forkhead box I3): Foxi3<em1Ybz>/Foxi3<em1Ybz> PMID:37041148
- Phex (phosphate regulating endopeptidase homolog, X-linked): Phex<Hyp-Duk>/Y PMID:15029877
- Tcof1 (treacle ribosome biogenesis factor 1): Tcof1<tm1Mjd>/Tcof1<+> PMID:16938878
- Scube3 (signal peptide, CUB domain, EGF-like 3): Scube3<m1Mhda>/Scube3<m1Mhda> PMID:27815347
- Tbx1 (T-box 1): Tbx1<tm1Pa>/Tbx1<tm1Pa> PMID:11242110
- Fgf9 (fibroblast growth factor 9): Fgf9<Eks>/Fgf9<Eks> PMID:12140681
- Eya1 (EYA transcriptional coactivator and phosphatase 1): Eya1<tm1Rilm>/Eya1<tm1Rilm> PMID:16916509
- Dlx2 (distal-less homeobox 2): Dlx2<tm1Jlr>/Dlx2<tm1Jlr> PMID:7590232; Dlx2<tm1Jlr>/Dlx2<tm1Jlr> PMID:9187081
- Pou3f4 (POU domain, class 3, transcription factor 4): Pou3f4<tm1Cren>/Y PMID:10407036
- Foxi1 (forkhead box I1): Foxi1<tm1Sven>/Foxi1<tm1Sven> PMID:12642503
- Hoxa2 (homeobox A2): Hoxa2<tm1Ipc>/Hoxa2<tm1Ipc> PMID:7903601; Hoxa2<tm1Grid>/Hoxa2<tm1Grid> PMID:7903600
- Fgfr3 (fibroblast growth factor receptor 3): Fgfr3<tm1Llm>/Fgfr3<+> PMID:19073250
- Satb2 (special AT-rich sequence binding protein 2): Satb2<tm1Rug>/Satb2<tm1Rug> PMID:16751105

Further genes annotated to more specific terms (52):
Alx1, Ank, Bmp7, Bmper, Cachd1, Ccd, Ccp110, Chd7, Chrd, Crsl, Dlx5, Dlx6, Ece1, Enpp1, Far, Fgfr1, Fign, Foxc2, Foxn3, Gas1, Gbx2, H13, Hectd1, Hmx1, Ift56,
Igf1r, Lama2, Lmx1a, Mafb, Mn1, Nedd4, Nog, Otx2, Pax3, Pax8, Pbx1, Pou3f3, Prkra, Prrx1, Rara, Rogdi, Rpl38, Rspo2, S1pr2, Scube1, Sh3pxd2a, Six1, Tbx10, Tgfb2, Tnfrsf11b,
Tub, Twist1

Identifier: MP:0005272
Parent terms: is a abnormal neurocranium morphology
Child terms with annotated genes: small temporal bone (8); abnormal temporal bone squamous part morphology (23); abnormal temporal bone zygomatic process morphology (2); abnormal temporal bone petrous part morphology (34); abnormal temporal bone tympanic part morphology (5)
